AKT phosphorylation of nuclear targets
Homo sapiens, Enrichr library BioPlanet 2019

Set type: genes taking part in a curated pathway
Resource: https://tripod.nih.gov/bioplanet/

Genes (9):
- FOXO3 (forkhead box O3)
- NR4A1 (nuclear receptor subfamily 4 group A member 1)
- FOXO4 (forkhead box O4)
- RPS6KB2 (ribosomal protein S6 kinase B2)
- AKT2 (AKT serine/threonine kinase 2)
- AKT3 (AKT serine/threonine kinase 3)
- CREB1 (cAMP responsive element binding protein 1)
- AKT1 (AKT serine/threonine kinase 1)
- FOXO1 (forkhead box O1)
